Structure: raphe pallidus nucleus
Species: Mus musculus
Database: Alliance of Genome Resources curated wild-type expression
Identifier: EMAPA:35722
Parent terms: is a brainstem nucleus; part of medulla oblongata
Aspect: anatomical structure

Genes expressed here (4):
- Slc6a4 (solute carrier family 6 (neurotransmitter transporter, serotonin), member 4): (TS28, RNA in situ) PMID:25071457
- Nkx1-2 (NK1 homeobox 2): (TS28, RNA in situ) PMID:10681422
- Slc29a4 (solute carrier family 29 (nucleoside transporters), member 4): (TS28, immunohistochemistry) PMID:17408864
- Slc17a5 (solute carrier family 17 (anion/sugar transporter), member 5): (TS28, immunohistochemistry) PMID:16023578
